# stratum corneum

Organism: Homo sapiens
Source: TISSUES (Jensen lab), knowledge channel; confidence from 1 to 5
Aspect: BrendaTissueOBO

The horny outer layer of the epidermis, consisting mainly of dead or peeling cells.

Genes annotated directly (3):
- ING1 (inhibitor of growth family member 1): confidence 4, UniProtKB-RC
- KLK5 (kallikrein related peptidase 5): confidence 4, UniProtKB-RC
- PI3 (peptidase inhibitor 3): confidence 4, UniProtKB-RC

Identifier: BTO:0000344
Parent terms: part of epidermis
